microRNA set: syndecan binding (GO:0045545)
Species: Mus musculus
Database: miEAA, GO Annotations indirect mature

microRNAs (27):
- mmu-miR-128-3p
- mmu-miR-34b-5p
- mmu-miR-155-5p
- mmu-miR-466d-5p
- mmu-miR-675-3p
- mmu-miR-1903
- mmu-miR-103-3p
- mmu-miR-24-3p
- mmu-miR-223-3p
- mmu-miR-9-5p
- mmu-miR-17-5p
- mmu-miR-340-5p
- mmu-miR-19b-3p
- mmu-miR-124-3p
- mmu-miR-301b-3p
- mmu-miR-149-5p
- mmu-miR-758-3p
- mmu-miR-15a-5p
- mmu-miR-190a-5p
- mmu-miR-466l-5p
- mmu-miR-425-5p
- mmu-miR-143-3p
- mmu-miR-137-3p
- mmu-miR-466i-5p
- mmu-miR-181a-5p
- mmu-miR-466k
- mmu-miR-541-5p
